Disease: Severe B lymphocytopenia
Species: Homo sapiens
Database: DisGeNET, all sources
UMLS: C1863715
Class: Finding

Score 0.1 to 0.3 (6):
ADA, BTK, NFKB2, RAG1, RAG2, DCLRE1C
